Organism: Mus musculus
Source: miEAA, miRPathDB GO Biological process mature

microRNAs (11):
mmu-miR-125b-2-3p, mmu-miR-133a-3p, mmu-miR-133b-3p, mmu-miR-148a-3p, mmu-miR-148b-3p, mmu-miR-152-3p, mmu-miR-1960, mmu-miR-201-5p, mmu-miR-466n-3p, mmu-miR-501-5p, mmu-miR-669m-3p

microRNA set: connective tissue development
